# idebenone

Organism: Homo sapiens
Source: DSigDB
Evidence: ChEMBL activity

Targets (1):
- BAZ2B (bromodomain adjacent to zinc finger domain 2B): Potency 50118.7 nM
